Organism: Homo sapiens
Source: GenCC gene-disease validity submissions

Genes (1):
- SACS (sacsin molecular chaperone): strong (autosomal recessive, Labcorp Genetics (formerly Invitae)) PMID:18465152 PMID:20876471; definitive (autosomal recessive, Laboratory for Molecular Medicine); definitive (autosomal recessive, Myriad Women's Health); supportive (autosomal recessive, Orphanet) PMID:20301432; 3 more

Disease: Charlevoix-Saguenay spastic ataxia
Identifier: MONDO:0010041
